Organism: Drosophila melanogaster
Source: FlyBase gene groups

Rhomboid proteases (RHOM) (6):
rho, rho-4, rho-6, rho-7, ru, stet

Rhomboid pseudoproteases (IRHOM) (1):
rho-5

Gene group: Rhomboid-like proteins (RHOM-L)
Identifier: FBgg0000955
Child terms with annotated genes: Rhomboid proteases (RHOM) (6); Rhomboid pseudoproteases (IRHOM) (1)
